microRNA set: regulation of neurotransmitter levels (GO:0001505)
Species: Homo sapiens
Database: miEAA, GO Annotations indirect mature

microRNAs (22):
- hsa-miR-103a-3p
- hsa-miR-10a-5p
- hsa-miR-1470
- hsa-miR-205-3p
- hsa-miR-222-5p
- hsa-miR-30a-3p
- hsa-miR-30d-3p
- hsa-miR-30e-3p
- hsa-miR-339-5p
- hsa-miR-3688-5p
- hsa-miR-378a-3p
- hsa-miR-4469
- hsa-miR-4641
- hsa-miR-4667-3p
- hsa-miR-5002-3p
- hsa-miR-545-5p
- hsa-miR-6793-3p
- hsa-miR-7113-3p
- hsa-miR-7155-3p
- hsa-miR-744-5p
- hsa-miR-885-3p
- hsa-miR-891a-3p
